Organism: Homo sapiens
Source: Harmonizome dataset GO Biological Process Annotations 2023
Set type: biological process
Association: gene-biological process associations from curated gene annotations
Measurement: association by literature curation

Genes (67):
GARS1, GDF5, TGFBR3, HIVEP1, BMP6, DLX5, BMPR2, BMP3, SFRP1, RGMA, SMAD6, SMAD5, RUNX2, INHBB, BMPR1A, INHBE, PPARG, INHBA, TGFB1, PHOX2B, BMPR1B, SMAD9, USP9X, MAPK3, BMP2,
BMP7, SLC39A5, NODAL, GDF2, TGFB2, VSTM2A, TMEM100, BMP4, ACVRL1, DDX5, BMP15, ADAMTS12, GDF9, ADAMTS7, HJV, SMAD4, MEGF8, ACVR2B, GDF1, TGFB3, ACVR1, RGMB, BMP10, ACVR2A, SOX9,
SCX, LEFTY2, LEFTY1, HFE, USP9Y, DLX1, SMURF1, ENG, AMHR2, PDCD4, SACK1G, GDF7, USP15, GDF10, GDF6, GDF3, INHBC

Set: cellular response to BMP stimulus
Any process that results in a change in state or activity of a cell (in terms of movement, secretion, enzyme production, gene expression, etc.) as a result of a bone morphogenetic protein (BMP) stimulus. (Gene Ontology, GO_0071773)
Link: http://amigo.geneontology.org/amigo/term/GO_0071773
